Organism: Homo sapiens
Source: Harmonizome dataset DISEASES Text-mining Gene-Disease Association Evidence Scores 2025
Set type: disease
Association: gene-disease associations from automated text-mining of biomedical literature
Measurement: association by text-mining

Genes (105):
- GPT (glutamic--pyruvic transaminase)
- CRP (C-reactive protein)
- GPT2 (glutamic--pyruvic transaminase 2)
- CEACAM5 (CEA cell adhesion molecule 5)
- ABCB4 (ATP binding cassette subfamily B member 4)
- ALB (albumin)
- F2 (coagulation factor II, thrombin)
- ATP4A (ATPase H+/K+ transporting subunit alpha)
- ATP12A (ATPase H+/K+ transporting non-gastric alpha2 subunit)
- SPATA20 (spermatogenesis associated 20)
- ABCB11 (ATP binding cassette subfamily B member 11)
- AFP (alpha fetoprotein)
- SPINK1 (serine peptidase inhibitor Kazal type 1)
- GGTLC3 (gamma-glutamyltransferase light chain family member 3)
- CELA3B (chymotrypsin like elastase 3B)
- GGT1 (gamma-glutamyltransferase 1)
- GCG (glucagon)
- PRSS1 (serine protease 1)
- SST (somatostatin)
- F3 (coagulation factor III, tissue factor)
- CCK (cholecystokinin)
- CNRIP1 (cannabinoid receptor interacting protein 1)
- CELA1 (chymotrypsin like elastase 1)
- MUC5AC (mucin 5AC, oligomeric mucus/gel-forming)
- IL6 (interleukin 6)
- NR1H4 (nuclear receptor subfamily 1 group H member 4)
- KRT7 (keratin 7)
- ATP8B1 (ATPase phospholipid transporting 8B1)
- KRAS (KRas proto-oncogene, GTPase)
- CP (ceruloplasmin)
- SCT (secretin)
- CTRC (chymotrypsin C)
- DNAL1 (dynein axonemal light chain 1)
- SMAD4 (SMAD family member 4)
- UGT1A10 (UDP glucuronosyltransferase family 1 member A10)
- PRSS58 (serine protease 58)
- UGT1A1 (UDP glucuronosyltransferase family 1 member A1)
- UGT1A8 (UDP glucuronosyltransferase family 1 member A8)
- UGT1A7 (UDP glucuronosyltransferase family 1 member A7)
- UGT1A4 (UDP glucuronosyltransferase family 1 member A4)
- CYP7A1 (cytochrome P450 family 7 subfamily A member 1)
- MUC1 (mucin 1, cell surface associated)
- CLIP3 (CAP-Gly domain containing linker protein 3)
- CFTR (CF transmembrane conductance regulator)
- UGT1A6 (UDP glucuronosyltransferase family 1 member A6)
- RBAK-RBAKDN (RBAK-RBAKDN readthrough)
- KRT20 (keratin 20)
- HP (haptoglobin)
- MUC2 (mucin 2, oligomeric mucus/gel-forming)
- TP53 (tumor protein p53)
- INS (insulin)
- SERPINA1 (serpin family A member 1)
- KRT19 (keratin 19)
- TNF (tumor necrosis factor)
- GPBAR1 (G protein-coupled bile acid receptor 1)
- MUC6 (mucin 6, oligomeric mucus/gel-forming (gene/pseudogene))
- RBAK (RB associated KRAB zinc finger)
- SLC10A2 (solute carrier family 10 member 2)
- FGFR2 (fibroblast growth factor receptor 2)
- ABCG5 (ATP binding cassette subfamily G member 5)
- UGT2B11 (UDP glucuronosyltransferase family 2 member B11)
- PNLIP (pancreatic lipase)
- CCKAR (cholecystokinin A receptor)
- SLC51A (solute carrier family 51 member A)
- UGT2B4 (UDP glucuronosyltransferase family 2 member B4)
- FGF19 (fibroblast growth factor 19)
- UGT1A5 (UDP glucuronosyltransferase family 1 member A5)
- UGT2B28 (UDP glucuronosyltransferase family 2 member B28)
- UGT2A2 (UDP glucuronosyltransferase family 2 member A2)
- UGT2A3 (UDP glucuronosyltransferase family 2 member A3)
- UGT2B10 (UDP glucuronosyltransferase family 2 member B10)
- IDH1 (isocitrate dehydrogenase (NADP(+)) 1)
- SLC4A2 (solute carrier family 4 member 2)
- VNN2 (vanin 2)
- UGT1A3 (UDP glucuronosyltransferase family 1 member A3)
- TAFA5 (TAFA chemokine like family member 5)
- ABCG8 (ATP binding cassette subfamily G member 8)
- CDKN2A (cyclin dependent kinase inhibitor 2A)
- UGT2B15 (UDP glucuronosyltransferase family 2 member B15)
- UGT2B17 (UDP glucuronosyltransferase family 2 member B17)
- CDO1 (cysteine dioxygenase type 1)
- UGT2B7 (UDP glucuronosyltransferase family 2 member B7)
- CXCL8 (C-X-C motif chemokine ligand 8)
- IDH2 (isocitrate dehydrogenase (NADP(+)) 2)
- UGT1A9 (UDP glucuronosyltransferase family 1 member A9)
- ALPG (alkaline phosphatase, germ cell)
- MUC4 (mucin 4, cell surface associated)
- IL1B (interleukin 1 beta)
- EGFR (epidermal growth factor receptor)
- PNLIPRP1 (pancreatic lipase related protein 1)
- GUSB (glucuronidase beta)
- ALK (ALK receptor tyrosine kinase)
- ALPI (alkaline phosphatase, intestinal)
- CDX2 (caudal type homeobox 2)
- CD8A (CD8 subunit alpha)
- ACE (angiotensin I converting enzyme)
- DMWD (DM1 locus, WD repeat containing)
- ABCC2 (ATP binding cassette subfamily C member 2)
- VNN1 (vanin 1)
- IL10 (interleukin 10)
- S1PR2 (sphingosine-1-phosphate receptor 2)
- CD4 (CD4 molecule)
- SLC10A1 (solute carrier family 10 member 1)
- ALPL (alkaline phosphatase, biomineralization associated)
- CTNNB1 (catenin beta 1)

Gene set: Choledocholithiasis
